HSPA6 (Homo sapiens): relations recorded in curated interaction databases

HSPA6 interacts with AAR2 (BioGRID) [PMID 28515276]; ABHD15 (IntAct/BioGRID) [PMID 28514442]; ABI1 (IntAct/BioGRID) [PMID 31980649]; ACE2 (BioGRID) [PMID 36584595]; ACLY (BioGRID) [PMID 35831314]; ADCK5 (IntAct/BioGRID) [PMID 21988832]; AGBL4 (BioGRID) [PMID 33961781]; AHCYL1 (IntAct/BioGRID) [PMID 32296183]; AKT1 (IntAct/BioGRID) [PMID 31980649]; ALDH3A2 (BioGRID) [PMID 33957083]; AP2M1 (BioGRID) [PMID 19380743]; ARAF (BioGRID) [PMID 29777862]; ARMC5 (BioGRID) [PMID 35687106]; ARRB2 (IntAct/BioGRID) [PMID 17620599]; ATP5F1A (BioGRID) [PMID 35831314]; ATXN3 (BioGRID) [PMID 30455355]; AXL (IntAct/BioGRID) [PMID 31980649]; BAD (IntAct/BioGRID) [PMID 31980649]; BAG1 (BioGRID) [PMID 33957083, 34428256]; BAG3 (BioGRID) [PMID 33957083]; BAG4 (IntAct/BioGRID) [PMID 32296183, 33957083]; BAG5 (BioGRID) [PMID 33957083]; BAP1 (BioGRID) [PMID 35446349]; BASP1 (BioGRID) [PMID 35831314]; BCL3 (IntAct/BioGRID) [PMID 30833792].
HSPA6 interacts with BMI1 (IntAct) [PMID 34316702]; BRAF (IntAct/BioGRID) [PMID 31980649]; BRD4 (BioGRID) [PMID 31239290]; C22orf15 (IntAct/BioGRID) [PMID 32296183]; C3orf38 (BioGRID) [PMID 33961781]; CAP1 (BioGRID) [PMID 35831314]; CAST (BioGRID) [PMID 35831314]; CBL (BioGRID) [PMID 19380743]; CBX1 (HPRD) [PMID 17158748]; CBX5 (HPRD) [PMID 17158748]; CCDC117 (BioGRID) [PMID 33961781]; CCNI2 (BioGRID) [PMID 26186194]; CDC34 (BioGRID) [PMID 29564676]; CDC5L (IntAct/BioGRID) [PMID 20467437]; CDK20 (BioGRID) [PMID 33961781]; CDK7 (BioGRID) [PMID 36042349]; CDK9 (BioGRID) [PMID 17643375, 26209609]; CFTR (IntAct/BioGRID) [PMID 17110338, 36012204]; CIMAP1C (BioGRID) [PMID 33961781]; CISH (IntAct/BioGRID) [PMID 21988832]; CIT (BioGRID) [PMID 31586073]; CLTA (BioGRID) [PMID 33957083]; CLTC (BioGRID) [PMID 33957083]; CLUAP1 (BioGRID) [PMID 29615496]; COMMD6 (IntAct/BioGRID) [PMID 32296183].
HSPA6 interacts with COP1 (BioGRID) [PMID 16497536]; COPS2 (BioGRID) [PMID 35831314]; COPS3 (BioGRID) [PMID 35831314]; COPS4 (BioGRID) [PMID 35831314]; COPS5 (IntAct/BioGRID) [PMID 18850735, 21145461, 35831314]; COPS6 (BioGRID) [PMID 35831314]; COPS7A (BioGRID) [PMID 35831314]; COPS7B (BioGRID) [PMID 35831314]; COPS8 (BioGRID) [PMID 35831314]; CPLANE2 (BioGRID) [PMID 33961781]; CRK (BioGRID) [PMID 19380743]; CSK (IntAct/BioGRID) [PMID 31980649]; CUL1 (IntAct/BioGRID) [PMID 21145461]; CYLD (BioGRID) [PMID 27591049]; CYP4F12 (IntAct/BioGRID) [PMID 21988832]; DCAF1 (BioGRID) [PMID 35831314]; DDX21 (HPRD) [PMID 17158748]; DEK (HPRD) [PMID 17158748]; DHRS13 (BioGRID) [PMID 33961781]; DHX15 (BioGRID) [PMID 35831314]; DNAJA1 (BioGRID) [PMID 21231916]; DNAJA2 (BioGRID) [PMID 21231916]; DNAJA4 (BioGRID) [PMID 21231916]; DNAJB1 (BioGRID) [PMID 21231916, 33957083]; DNAJB11 (BioGRID) [PMID 33957083].
HSPA6 interacts with DNAJB2 (BioGRID) [PMID 33957083, 33961781]; DNAJB3 (BioGRID) [PMID 33957083]; DNAJB4 (BioGRID) [PMID 21231916, 21988832]; DNAJB5 (BioGRID) [PMID 21231916]; DNAJB6 (BioGRID) [PMID 21231916]; DNAJB7 (BioGRID) [PMID 21231916]; DNAJB8 (BioGRID) [PMID 21231916]; DNAJC13 (BioGRID) [PMID 33957083]; DNAJC7 (BioGRID) [PMID 33957083]; DOCK7 (BioGRID) [PMID 35831314]; DSP (BioGRID) [PMID 35831314]; DUSP6 (IntAct/BioGRID) [PMID 31980649]; DYNLL1 (BioGRID) [PMID 35831314]; DYRK2 (BioGRID) [PMID 19287380]; E2F3 (IntAct) [PMID 22157815]; EEF2 (BioGRID) [PMID 35831314]; EFTUD2 (BioGRID) [PMID 28515276]; EGLN3 (BioGRID) [PMID 26972000]; EIF4B (BioGRID) [PMID 29228324]; ELK1 (IntAct/BioGRID) [PMID 31980649]; EPB41L2 (BioGRID) [PMID 35831314]; ESR1 (IntAct/BioGRID) [PMID 27483141, 31527615]; ESR2 (IntAct) [PMID 21182203]; EZH2 (BioGRID) [PMID 36517590]; F12 (BioGRID) [PMID 33961781].
HSPA6 interacts with FAF1 (BioGRID) [PMID 28443643]; FAM83F (BioGRID) [PMID 33961781]; FANCD2 (BioGRID) [PMID 31180492]; FASN (BioGRID) [PMID 35831314]; FBXO38 (BioGRID) [PMID 30804394]; FGFR1 (BioGRID) [PMID 18022941]; FLNA (IntAct/BioGRID) [PMID 32296183]; FLNB (BioGRID) [PMID 35831314]; FOLR1 (BioGRID) [PMID 34185411]; FRMD8P1 (BioGRID) [PMID 26186194]; FUNDC1 (BioGRID) [PMID 30591555]; FZR1 (BioGRID) [PMID 33306668]; GAB2 (IntAct/BioGRID) [PMID 31980649]; GABARAP (IntAct) [PMID 20562859]; GABARAPL1 (IntAct) [PMID 20562859]; GABARAPL2 (IntAct) [PMID 20562859]; GABRA1 (BioGRID) [PMID 36030824]; GAL (BioGRID) [PMID 33961781]; GAN (BioGRID) [PMID 26460568]; GAPDH (BioGRID) [PMID 35831314]; GART (BioGRID) [PMID 35831314]; GATA4 (BioGRID) [PMID 35182466]; GBA1 (BioGRID) [PMID 34644545]; GNB2 (BioGRID) [PMID 33961781]; GPS1 (BioGRID) [PMID 35831314].
HSPA6 interacts with GRB10 (IntAct/BioGRID) [PMID 31980649]; GRB2 (BioGRID) [PMID 35831314]; GSTM3 (BioGRID) [PMID 35831314]; H1-1 (HPRD) [PMID 17158748]; H1-2 (HPRD) [PMID 17158748]; H2AX (HPRD) [PMID 17158748]; H2BC10 (HPRD) [PMID 17158748]; H2BC4 (HPRD) [PMID 17158748]; H2BC6 (HPRD) [PMID 17158748]; H2BC7 (HPRD) [PMID 17158748]; H2BC8 (HPRD) [PMID 17158748]; H3-3A (HPRD) [PMID 17158748]; H3-3B (HPRD) [PMID 17158748]; H4C1 (BioGRID) [PMID 30804502]; H4C11 (BioGRID) [PMID 30804502]; H4C12 (BioGRID) [PMID 30804502]; H4C13 (BioGRID) [PMID 30804502]; H4C14 (BioGRID) [PMID 30804502]; H4C15 (BioGRID) [PMID 30804502]; H4C16 (BioGRID) [PMID 30804502]; H4C2 (BioGRID) [PMID 30804502]; H4C3 (BioGRID) [PMID 30804502]; H4C4 (BioGRID) [PMID 30804502]; H4C5 (BioGRID) [PMID 30804502]; H4C6 (BioGRID) [PMID 30804502].
HSPA6 interacts with H4C8 (BioGRID) [PMID 30804502]; H4C9 (BioGRID) [PMID 30804502]; HCK (IntAct/BioGRID) [PMID 31980649]; HDAC1 (IntAct/BioGRID/HPRD) [PMID 17158748, 31980649, 34709266]; HDAC6 (BioGRID) [PMID 23703321]; HEXIM1 (BioGRID) [PMID 29845934]; HNRNPD (IntAct/BioGRID) [PMID 26496610]; HNRNPH1 (BioGRID) [PMID 35831314]; HNRNPL (BioGRID) [PMID 35831314]; HSP90AA1 (BioGRID) [PMID 19875381]; HSP90AB1 (BioGRID) [PMID 35831314]; HSPA1A (BioGRID) [PMID 22863883, 22939629, 33957083, 35831314]; HSPA1B (BioGRID) [PMID 22863883, 22939629, 33957083, 35831314]; HSPA1L (BioGRID) [PMID 22939629, 35831314]; HSPA2 (BioGRID) [PMID 35831314]; HSPA4 (BioGRID) [PMID 33957083]; HSPA5 (BioGRID) [PMID 22939629, 35831314, 36042349]; HSPA7 (BioGRID) [PMID 22863883, 22939629, 33957083, 35831314]; HSPA8 (IntAct/BioGRID) [PMID 22863883, 29568061, 35831314]; HSPA9 (BioGRID) [PMID 35831314]; HSPBP1 (IntAct/BioGRID) [PMID 26186194, 28514442, 33957083]; HSPD1 (BioGRID) [PMID 35831314]; HTRA3 (IntAct) [PMID 29477555]; IFT27 (IntAct) [PMID 27173435]; IFT70B (IntAct/BioGRID) [PMID 28514442].
HSPA6 interacts with IKBKG (IntAct) [PMID 14743216]; ILK (IntAct/BioGRID) [PMID 28514442]; INPPL1 (BioGRID) [PMID 19380743]; INSIG2 (BioGRID) [PMID 19815544]; IQCB1 (IntAct/BioGRID) [PMID 21565611]; JUN (IntAct) [PMID 25609649]; KBTBD4 (BioGRID) [PMID 33417871, 35379950]; KCTD9 (BioGRID) [PMID 36055981]; KDM1A (BioGRID) [PMID 34709266]; KIAA1191 (BioGRID) [PMID 26186194]; KIAA1549 (BioGRID) [PMID 31980649]; KLHL34 (IntAct/BioGRID) [PMID 28514442]; KNSTRN (BioGRID) [PMID 24718257]; KRT222 (IntAct/BioGRID) [PMID 32296183]; LARP7 (BioGRID) [PMID 29845934]; LARS1 (BioGRID) [PMID 35831314]; LCK (IntAct/BioGRID) [PMID 31980649]; LGALS7 (IntAct/BioGRID) [PMID 32296183]; LGALS7B (IntAct/BioGRID) [PMID 32296183]; LILRA3 (HPRD) [PMID 17158748]; LIME1 (BioGRID) [PMID 33961781]; LMBR1L (BioGRID) [PMID 31073040]; LRRC28 (BioGRID) [PMID 26186194]; LRRC8E (BioGRID) [PMID 33961781]; MACROH2A1 (HPRD) [PMID 17158748].
HSPA6 interacts with MAP1B (BioGRID) [PMID 35777956]; MAP1LC3A (IntAct) [PMID 20562859]; MAP1LC3B (IntAct) [PMID 20562859]; MAP2K3 (IntAct/BioGRID) [PMID 31980649]; MAP2K5 (IntAct/BioGRID) [PMID 31980649]; MAP3K1 (IntAct) [PMID 14743216]; MAP3K14 (IntAct/BioGRID) [PMID 14743216, 31980649]; MAP3K3 (IntAct) [PMID 14743216]; MAPK3 (IntAct/BioGRID) [PMID 31980649]; MAPT (IntAct) [PMID 35063084]; MCM2 (BioGRID) [PMID 25963833]; MCM5 (BioGRID) [PMID 25963833]; MEPCE (BioGRID) [PMID 17643375, 29845934]; MICALL1 (BioGRID) [PMID 35831314]; MLF2 (IntAct/BioGRID) [PMID 25036637]; MLST8 (BioGRID) [PMID 33961781]; MOCS3 (IntAct/BioGRID) [PMID 28514442]; MYC (BioGRID) [PMID 29467282, 36424410]; MYH9 (BioGRID) [PMID 35831314]; MYO1D (BioGRID) [PMID 33961781]; NCKIPSD (BioGRID) [PMID 35831314]; NDN (IntAct/BioGRID) [PMID 32529326]; NDRG2 (BioGRID) [PMID 33961781]; NEDD8 (IntAct/BioGRID) [PMID 21145461]; NEK4 (IntAct/BioGRID) [PMID 25798074].
HSPA6 interacts with NEK8 (IntAct/BioGRID) [PMID 26638075]; NFKB1 (IntAct) [PMID 25609649]; NFX1 (BioGRID) [PMID 31059266]; NOS2 (BioGRID) [PMID 23438482]; NPHP4 (IntAct/BioGRID) [PMID 26638075]; NR1I3 (BioGRID) [PMID 33961781]; NTNG1 (IntAct/BioGRID) [PMID 28514442]; NTRK1 (BioGRID) [PMID 25921289]; NUP35 (BioGRID) [PMID 32344865]; NUP43 (BioGRID) [PMID 32344865]; NXF5 (BioGRID) [PMID 26186194]; OASL (IntAct/BioGRID) [PMID 30833792]; OTUB1 (IntAct/BioGRID) [PMID 26752685]; PABPC1 (BioGRID) [PMID 35831314]; PABPC4 (BioGRID) [PMID 35831314]; PAK1 (IntAct/BioGRID) [PMID 31980649]; PARD3 (BioGRID) [PMID 18685789]; PARP1 (HPRD) [PMID 17158748]; PDPK1 (IntAct/BioGRID) [PMID 31980649]; PELI3 (BioGRID) [PMID 33961781]; PHB1 (BioGRID) [PMID 27025967]; PHF14 (HPRD) [PMID 17158748]; PHF21A (BioGRID) [PMID 34709266]; PIH1D1 (BioGRID) [PMID 28515276]; PIK3R2 (BioGRID) [PMID 19380743].
HSPA6 interacts with PINK1 (BioGRID) [PMID 31300519]; PKHD1 (BioGRID) [PMID 18685789]; PLCG1 (BioGRID) [PMID 35831314]; PLEKHF2 (BioGRID) [PMID 35831314]; PLOD1 (BioGRID) [PMID 35831314]; PML (BioGRID) [PMID 34795231]; PNPLA5 (BioGRID) [PMID 33961781]; POC1A (IntAct/BioGRID) [PMID 26186194, 28514442]; PPARG (BioGRID) [PMID 30699358]; PPIB (IntAct/BioGRID) [PMID 32296183]; PPP5C (IntAct/BioGRID) [PMID 27880917]; PRAP1 (IntAct/BioGRID) [PMID 32296183]; PRDM16 (BioGRID) [PMID 30462309]; PRDX3 (BioGRID) [PMID 35831314]; PRKCG (IntAct/BioGRID) [PMID 31980649]; PRKCI (IntAct/BioGRID) [PMID 31980649]; PRKCZ (IntAct/BioGRID) [PMID 31980649]; PRKN (BioGRID) [PMID 35256949]; PRMT5 (HPRD) [PMID 17158748]; PRODH (IntAct/BioGRID) [PMID 28514442]; PRPF8 (BioGRID) [PMID 28515276]; PSMA7 (BioGRID) [PMID 35831314]; PSMB2 (BioGRID) [PMID 32723828]; PTEN (BioGRID) [PMID 21532586]; PTK6 (IntAct/BioGRID) [PMID 31980649].
HSPA6 interacts with PTMA (BioGRID) [PMID 30719818]; PTPN12 (IntAct/BioGRID) [PMID 31980649]; PXN (IntAct/BioGRID) [PMID 31980649, 35831314]; QARS1 (BioGRID) [PMID 35831314]; RAC3 (BioGRID) [PMID 31871319]; RAF1 (IntAct/BioGRID) [PMID 31980649, 37045861]; RAN (BioGRID/HPRD) [PMID 17158748, 35831314]; RANBP9 (BioGRID) [PMID 34383978]; RC3H1 (BioGRID) [PMID 26170170, 30209976]; RC3H2 (BioGRID) [PMID 30209976]; RCC1 (HPRD) [PMID 17158748]; RCOR1 (BioGRID) [PMID 34709266]; RECQL4 (BioGRID) [PMID 29229926]; REL (IntAct) [PMID 14743216]; RELA (BioGRID) [PMID 27609421]; RELB (IntAct) [PMID 14743216]; RFFL (BioGRID) [PMID 33961781]; RFPL2 (BioGRID) [PMID 33961781]; RHOA (IntAct/BioGRID) [PMID 31980649]; RHOJ (BioGRID) [PMID 31871319]; RIOK1 (BioGRID) [PMID 21081503]; RIPK2 (IntAct) [PMID 14743216]; RIPK4 (IntAct/BioGRID) [PMID 26972000]; RNF185 (BioGRID) [PMID 32738194]; RNF43 (BioGRID) [PMID 35676246].
HSPA6 interacts with RNF7 (BioGRID) [PMID 35831314]; RO60 (BioGRID) [PMID 35831314]; RPA1 (IntAct/BioGRID) [PMID 32296183]; RPAP3 (BioGRID) [PMID 17643375]; RPS6KA1 (IntAct/BioGRID) [PMID 31980649]; RPS6KA3 (IntAct/BioGRID) [PMID 31980649]; RPS6KB2 (BioGRID) [PMID 25324306]; SCFD1 (BioGRID) [PMID 22939629]; SGTB (IntAct/BioGRID) [PMID 26496610]; SHC1 (BioGRID) [PMID 19380743]; SKI (BioGRID) [PMID 25670202]; SLC16A11 (IntAct) [PMID 28666119]; SNIP1 (IntAct/BioGRID) [PMID 30021884]; SNW1 (BioGRID) [PMID 35831314]; SNX27 (BioGRID) [PMID 34315543]; SOCS1 (IntAct/BioGRID) [PMID 31980649]; SPDL1 (BioGRID) [PMID 30258100]; SSBP1 (BioGRID) [PMID 35831314]; STIP1 (BioGRID) [PMID 33239621]; STK4 (IntAct) [PMID 23386615]; STOML2 (BioGRID) [PMID 35831314]; STUB1 (IntAct) [PMID 16293251]; STYX (IntAct/BioGRID) [PMID 27880917]; SUPT6H (BioGRID) [PMID 33957083]; SYNCRIP (BioGRID) [PMID 35831314].
HSPA6 interacts with TAB1 (IntAct) [PMID 14743216]; TBX5 (BioGRID) [PMID 35182466]; TEDC1 (BioGRID) [PMID 33961781]; TERF1 (IntAct/BioGRID) [PMID 21044950]; TET2 (BioGRID) [PMID 29735542]; TFCP2 (BioGRID) [PMID 31501420]; TLN1 (BioGRID) [PMID 35831314]; TLR9 (BioGRID) [PMID 30277474]; TMEM106B (BioGRID) [PMID 33545068]; TMPO (BioGRID) [PMID 28902428]; TNFRSF1A (IntAct) [PMID 14743216]; TNFRSF1B (IntAct) [PMID 14743216]; TOP1 (HPRD) [PMID 17158748]; TP53 (BioGRID) [PMID 25144556, 31152661, 32807901]; TPT1 (IntAct) [PMID 27607350]; TRABD (BioGRID) [PMID 33961781]; TRAF3IP1 (IntAct/BioGRID) [PMID 20391533]; TRIM21 (BioGRID) [PMID 29673441]; TRIM31 (BioGRID) [PMID 34650049]; TRIM67 (BioGRID) [PMID 36215168]; TSSK1B (BioGRID) [PMID 26186194]; TUBA1A (IntAct) [PMID 27291054]; TUBB3 (IntAct) [PMID 27291054]; UBA1 (BioGRID) [PMID 35831314]; UBASH3A (BioGRID) [PMID 31659016].
HSPA6 interacts with UBE2O (BioGRID) [PMID 36273042]; UBL4A (BioGRID) [PMID 23246001]; VASH1 (BioGRID) [PMID 26186194]; VCPIP1 (BioGRID) [PMID 35831314]; VILL (IntAct/BioGRID) [PMID 28514442]; VIRMA (BioGRID) [PMID 29507755]; VRK3 (BioGRID) [PMID 28927264]; WDR6 (BioGRID) [PMID 35831314]; WDR77 (HPRD) [PMID 17158748]; WEE2-AS1 (BioGRID) [PMID 36123327]; XRCC5 (HPRD) [PMID 17158748]; XRCC6 (HPRD) [PMID 17158748]; YAP1 (BioGRID) [PMID 31501420]; YBX1 (BioGRID) [PMID 35831314]; ZBTB18 (IntAct/BioGRID) [PMID 36414381]; ZC3H18 (BioGRID) [PMID 29298432]; ZFYVE21 (BioGRID) [PMID 20890123]; ZNF488 (BioGRID) [PMID 33961781]; ZRANB1 (BioGRID) [PMID 35944360].